Compound: CHLOPHEDIANOL
Species: Homo sapiens
Database: DSigDB
Evidence: PubChem bioassay activity

Targets (1):
- CHRM1 (cholinergic receptor muscarinic 1)
